ZNF222 (zinc finger protein 222)
Homo sapiens, ChEA3 tissue library, skin

Content: genes co-expressed with the factor in samples of this tissue

Co-expressed genes (300):
RP11-174E22.2, RPS12P20, AC092664.1, CTD-2014N11.3, LIMS4, PGAM4, RP11-338L22.3, AC114760.1, RPL23AP93, MESTP4, ZNF221, KRT8P24, ACOT6, BMS1P12, HMGN1P17, FTH1P26, CTA-246H3.8, AC115283.1, RPS3P1, RPL7P36, GSTM5P1, RP11-820K3.4, ACTR10, CACNA2D3, GTF2A1L,
RP5-979D14.1, TCTN3, CASP3P1, RP11-400K9.2, BOLA3P4, RP4-591B8.2, SLC31A1P1, GNRH2, ZNF781, COPS8, ZNF135, TTC39C, RNF7, RAB42P1, RP4-725G10.4, RP11-116K4.1, RP5-901A4.4, RP11-1148O4.1, AF131216.1, HSPB3, RP11-576C2.1, SHROOM2P1, IDH1, CRYBA4, RPL18AP14,
ACTN4P2, TOMM20P4, RP11-974F13.1, AC083873.4, DUSP28, PIP4K2A, RP11-727F15.14, AC010878.3, EEF1A1P26, RPL30P1, INHBC, RPSAP62, SIX1, LIX1L, RP11-45J1.1, FTL, RPL17P43, RFKP1, CFL1P7, FITM1, ENPP7P11, SAP18P3, RPL3P5, CAP2, MOSPD1,
MDH1, HMGB3P11, DPYSL2, IFT43, RP5-878I13.2, GUSBP6, ABITRAM, RP1-3E10.2, ATP5F1C, NDUFV2P1, FGF10, RDH8, ARF4, SNORC, SEC22B, RPS27P25, PSMA5, SKP1, RP11-312J18.3, RAP2B, RP11-52I18.1, METTL5, PSTK, RP11-133K1.1, SUGT1P3,
RPL21P11, RP1-309K20.6, MYL12B, MORF4L2, STOM, FTLP1, KRT8P25, FABP3P2, RBM48, PXK, AK6, MGMT, HSPE1-MOB4, CXADRP3, RPL3P1, RP11-113D6.10, UBE4A, CTD-2583A14.1, SERP2, TMEM53, DAP3, FTLP3, BNIP3L, NKAPP1, RP11-383F6.1,
RP11-169L17.5, EIF1B, TXNDC9, VSIG10, SCG5, TCEAL7, RP11-460G11.2, NAALADL2, DNAJC8P1, SNX5P1, SERPINB6, RP11-615I16.1, RP11-651P23.4, RPL15P18, RP11-618N24.1, PRTFDC1, DYNLT3, RP11-752P2.1, FAM171B, RP11-101E3.5, TMEM60, RP11-288E14.2, PSMC1P2, ANAPC13, RP13-93L13.2,
MBL1P, PHB1P5, ZFX, SRP14, RP11-553P9.1, ACTBP1, C8orf76, LAP3P2, PPP1R7, NPM1P48, PCBD1, RP11-175P13.3, GLRXP3, EEF1A1P38, PRDX3, AC078899.3, METTL4, C20orf144, MLLT3, BEX3, TMEM132D, SAR1A, RPL12P39, FAF2P1, USP9YP14,
ANXA2P1, CDC42BPA, EEF1DP1, RP11-230C9.1, C6orf62, IQCF1, MEIS1, PGC, ANXA5, AF186192.5, CTC-260E6.12, COMMD8, C1orf198, PSMC1P3, TAPBP, SDHD, ETHE1, RPS3AP49, EEF1A1P28, EEF1A1P14, IFITM2, AC010132.11, GS1-531I17.2, RP11-864G5.1, HSP90AA6P,
FAM114A1, UNGP1, LAMTOR5, AC067945.3, KRT18P12, RP11-208P4.1, RP11-500M8.7, TULP3, SPCS2P4, GAPDHP39, CAPZA1, CCDC197, GLRX3P2, KCNMB3P1, TSPYL1, CTB-162E12.1, RP11-89K10.2, RP11-439L8.2, RPL23AP51, RPL7P10, PRH1-PRR4, CHURC1-FNTB, RP11-111F16.2, UBE2F-SCLY, PDHA2,
FBXO6, GTF2B, BTF3P15, GAPDHP76, BNIP3P10, ZNF14, RP11-611O2.3, CTTN, SH3BGRL, EEF1A1P8, RP11-466F5.6, RP11-190G13.4, NRBF2P3, RP11-713H12.1, REXO2, RP11-85G20.2, SEC31A, C1DP1, GPRASP3, C2orf42, STRN3, FRG1JP, TTC1, APOL2, C1orf167,
CDKL3, RP1-179N16.3, SEZ6, RP11-333A23.2, BICC1, SLC25A19, AC079834.1, PARK7, POLN, RP13-88F20.1, RP11-289I10.2, URGCP-MRPS24, RBMS3, ATP5PO, RP11-588L15.1, RP11-367J7.4, RPS18P13, MGST3, RP11-81H14.3, RP11-778D9.4, CTD-2323K18.2, SEPTIN7, KRT8P44, ATP5PB, CLUL1,
ASMT, XXBAC-B33L19.15, ANXA2P2, TLE1P1, CFL2, RPSAP2, TMEM179B, SLC67A2, SEC61B, TEX30, RPL21P103, SNRPGP10, RP11-404O13.4, COMMD3-BMI1, MTHFS, GSPT2, CCDC28B, FTLP5, RAD17, TTC9C, NDUFV2, LSM12, IAH1, RP11-234B24.6, TLK1
